Organism: Homo sapiens
Source: DSigDB
Evidence: approved drug, PubChem bioassay activity

Targets (2):
- ABCB1 (ATP binding cassette subfamily B member 1)
- TDP1 (tyrosyl-DNA phosphodiesterase 1): Potency 0.2593 uM; Potency 0.4467 uM; Potency 0.4528 uM; Potency 0.5081 uM

Compound: acyclovir
